Organism: Drosophila melanogaster
Source: Gene Ontology annotations
Aspect: biological process
Evidence codes: IMP mutant phenotype

Genes annotated directly (1):
- Mef2 (Myocyte enhancer factor 2): involved in, IMP PMID:24075010

GO term: carbohydrate storage
The accumulation and maintenance in cells or tissues of carbohydrates, any of a group of organic compounds based of the general formula Cx(H2O)y.
Identifier: GO:0052576
Parent terms: is a carbohydrate localization; is a nutrient storage
